cell envelope organization (GO:0043163)
Homo sapiens, miEAA, GO Annotations indirect mature

microRNAs (45):
hsa-miR-6512-3p, hsa-miR-4722-5p, hsa-miR-6808-5p, hsa-miR-8069, hsa-miR-3141, hsa-miR-6893-5p, hsa-miR-4685-5p, hsa-miR-744-5p, hsa-miR-1247-3p, hsa-miR-1827, hsa-miR-4494, hsa-miR-1908-5p, hsa-miR-940, hsa-miR-8083, hsa-miR-6720-5p, hsa-miR-5193, hsa-miR-6877-3p, hsa-miR-499b-5p, hsa-miR-6837-5p, hsa-miR-25-5p, hsa-miR-4768-3p, hsa-miR-26b-5p, hsa-miR-941, hsa-miR-124-3p, hsa-miR-302f,
hsa-miR-6775-5p, hsa-miR-663a, hsa-miR-6792-3p, hsa-miR-6787-5p, hsa-miR-5090, hsa-miR-1825, hsa-miR-6849-3p, hsa-miR-4691-5p, hsa-miR-4711-5p, hsa-miR-4650-5p, hsa-miR-6753-5p, hsa-miR-483-3p, hsa-miR-660-3p, hsa-miR-4649-3p, hsa-miR-219b-3p, hsa-miR-1972, hsa-miR-6819-3p, hsa-miR-4733-3p, hsa-miR-766-3p, hsa-miR-4742-3p
